# retrograde axonal transport

Organism: Rattus norvegicus
Source: Gene Ontology annotations
Aspect: biological process
Evidence codes: IBA biological aspect of ancestor; IDA direct assay; IEA electronic annotation; IMP mutant phenotype; ISO sequence orthology; NAS non-traceable author statement

The directed movement of organelles or molecules along microtubules from the cell periphery toward the cell body in nerve cell axons.

Genes annotated directly (12):
- Bsn (bassoon (presynaptic cytomatrix protein)): involved in, IDA (occurs in hippocampal neuron) PMID:19380881
- Dst (dystonin): acts upstream of or within, ISO | involved in, ISO
- Dync1h1 (dynein cytoplasmic 1 heavy chain 1): involved in, IBA
- Dynlrb1 (dynein light chain roadblock-type 1): involved in, NAS PMID:10816553
- Hap1 (huntingtin-associated protein 1): involved in, IMP PMID:19996106; IMP PMID:22731248
- Mgarp (mitochondria-localized glutamic acid-rich protein): involved in, ISO
- Ndel1 (nudE neurodevelopment protein 1-like 1): acts upstream of or within, ISO
- Nefl (neurofilament light chain): involved in, IEA; ISO
- Pafah1b1 (platelet-activating factor acetylhydrolase 1b, regulatory subunit 1): acts upstream of or within, ISO | involved in, IBA
- Snapin (SNAP-associated protein): acts upstream of or within, ISO
- Sod1 (superoxide dismutase 1): involved in, IEA; ISO
- Tmem108 (transmembrane protein 108): involved in, IEA; ISO

Further genes annotated to more specific terms (11):
Kif1b Agtpbp1 Actr10 Kif1c Kif5b Kif1a Dlg2 Map1a Kif5a Cttn Agbl4

Identifier: GO:0008090
Synonyms: retrograde axon cargo transport
Parent terms: is a axonal transport
Child terms with annotated genes: retrograde axonal transport of mitochondrion (3); retrograde axonal protein transport (3); retrograde neuronal dense core vesicle transport (5)
